GO term: nuclease activity
Species: Candida albicans SC5314
Database: Gene Ontology annotations
Description: Catalysis of the cleavage of ester linkages within nucleic acids.
Identifier: GO:0004518
Parent terms: is a catalytic activity, acting on a nucleic acid
Child terms with annotated genes: endonuclease activity (58); exonuclease activity (33); DNA nuclease activity (24); RNA nuclease activity (51)
Aspect: molecular function
Evidence codes: IEA electronic annotation

Genes annotated directly: enables, IEA (9):
CAALFM_C403290WA, APN2, CAALFM_C600540WA, CAALFM_CR04560CA, RAD1, MRE11, EXO1, CAALFM_CR05010WA, DNA2

Further genes annotated to more specific terms (75):
AGO1 APN1 CAALFM_C102390WA CAALFM_C106800WA CAALFM_C107090CA CAALFM_C109070WA CAALFM_C111960CA CAALFM_C112350WA CAALFM_C112440WA CAALFM_C112480WA CAALFM_C112610WA CAALFM_C113770CA CAALFM_C200690WA CAALFM_C205670CA CAALFM_C206230WA CAALFM_C300300WA CAALFM_C300420WA CAALFM_C302750WA CAALFM_C400740WA CAALFM_C404140WA CAALFM_C404670CA CAALFM_C406840WA CAALFM_C500230CA CAALFM_C500280CA CAALFM_C504260WA
CAALFM_C601550CA CAALFM_C602580WA CAALFM_C602880WA CAALFM_C603260WA CAALFM_C703400CA CAALFM_CR01550CA CAALFM_CR09330CA CCE1 CCR4 CDL1 CM_00220W CM_00230W CM_00240W CM_00250W CM_00340W DBR1 DCR1 DEM1 DOM34 FPG1 HBR3 IRE1 KEM1 MRPL3 MSU1
NTG1 PIF1 POL2 POL3 POP2 POP3 PSO2 RAD10 RAD2 RAT1 RBT7 RCL1 REX2 REX3 RNH1 RNH35 RNY11 RPR1 RRP6 SEN15 SEN2 SPO11 SSD1 VHR1 ZCF27
